# Heat Stress Disorders

Organism: Homo sapiens
Source: Rat Genome Database disease ontology annotations
Evidence codes: EXP inferred from experiment; ISO sequence orthology

A group of conditions that develop due to overexposure or overexertion in excessive environmental heat.

Genes annotated directly (5):
- ACADVL (acyl-CoA dehydrogenase very long chain): ISO PMID:17374454
- HSPA1A (heat shock protein family A (Hsp70) member 1A): EXP from CTD PMID:16627676
- IL6 (interleukin 6): ISO PMID:23993269
- TRPV1 (transient receptor potential cation channel subfamily V member 1): ISO PMID:32661579
- TRPV4 (transient receptor potential cation channel subfamily V member 4): ISO PMID:32661579

Further genes annotated to more specific terms (42):
ALPL, ASPH, BECN1, CACNA1S, CACNG1, CASQ1, CHRNA1, CHRND, CHRNG, FOS, GPT, GPX1, HMGB1, HSF1, HSP90AA1, HSPA4, IL10, IL11RA, IL1A, IL1B, IL6R, JUN, LOC126862902, LOC129391106, LOC130064357,
MYH3, NFKB1, NFKB2, NOS1, PROC, PYGM, REL, RELA, RELB, RYR1, SERPINC1, SLC22A12, SLC8A3, STAC3, THBD, TNF, TRPC1

Identifier: DOID:9001103
Synonyms: Heat Cramp; Heat Cramps; Heat Stress Disorder; Heat Stress Syndrome; Heat Stress Syndromes
Parent terms: is a Wounds and Injuries
Child terms with annotated genes: Heat Stroke (25); Hyperthermia (20)
